Gene list: Abnormal Lung Lobe Morphology MP:0010975
Species: Mus musculus
Database: Enrichr library MGI Mammalian Phenotype Level 4 2024
Set type: genes associated with a phenotype
Resource: http://www.informatics.jax.org/

Genes (14):
Scrib, Vangl2, Ift74, Nat8, Kif7, Fendrr, Adamts18, Ptk7, Celsr1, Pierce1, Fstl1, Dync2h1, Dnah11, Sec24b
